Esophageal Stenosis
Homo sapiens, DisGeNET, all sources

UMLS: C0014866
Class: Disease or Syndrome

Score 0.3 or more (1):
SOD2

Score 0.1 to 0.3 (13):
DKC1 MYCN PARN TERC TERT TINF2 RTEL1 WRAP53 NOP10 NHP2 ACD USB1 CTC1

Score below 0.1, mostly text-mined (3):
- CEACAM5 (CEA cell adhesion molecule 5)
- IL6 (interleukin 6)
- KIT (KIT proto-oncogene, receptor tyrosine kinase)
